Organism: Homo sapiens
Source: Blood transcription modules (Li and others, 2014)

Genes (12):
CALML4, CDH17, CEACAM5, EPCAM, FOXA2, FOXA3, GUCY2C, HNF1B, HNF4A, HNF4G, MISP, PIP5K1B

Module: enriched in hepatocyte nuclear factors (II) (M88.2)
